# Ube2k

Organism: Mus musculus
Source: miEAA, miRTarBase mature

microRNAs (5):
mmu-miR-129-5p mmu-miR-26a-5p mmu-miR-450b-5p mmu-miR-452-3p mmu-miR-682
